Gene set: stem cell differentiation (GO:0048863)
Species: Drosophila melanogaster
Database: FlyEnrichr library GO Biological Process 2018
Set type: genes annotated to a Gene Ontology biological process

Genes (23):
abd-A, brat, Delta, dpp, EcR, Egfr, htl, N, p53, pnr, pros, pyr, Ras85D, Rbp6, rho, S, sav, scrib, SERCA, Smn, spi, tin, wg
